# cell cortex

Organism: Saccharomyces cerevisiae
Source: YeastEnrichr library Cellular Component AutoRIF
Set type: genes linked to the term through PubMed papers that mention both

Genes (17):
- NUM1 (Num1p)
- KAR9 (Kar9p)
- RIM15 (protein kinase RIM15)
- TUB2 (beta-tubulin)
- ATG40 (Atg40p)
- CDC33 (translation initiation factor eIF4E)
- IME2 (protein kinase IME2)
- BIM1 (microtubule-binding protein BIM1)
- GIC2 (Gic2p)
- CDC42 (Rho family GTPase CDC42)
- LNP1 (Lnp1p)
- IGO1 (phosphatase regulator)
- GIC1 (Gic1p)
- RVS161 (amphiphysin-like protein RVS161)
- ATG11 (autophagy protein ATG11)
- NDT80 (transcription factor NDT80)
- ACT1 (actin)
